# NTRK1 human kinase ARCHS4 coexpression

Organism: Homo sapiens
Source: Enrichr library ARCHS4 Kinases Coexp
Set type: genes whose expression correlates most with the named gene across public RNA-seq samples
Resource: http://amp.pharm.mssm.edu/archs4

Genes (299):
ABCB10P4, AC005014.5, AC011530.4, AC078899.3, AC079753.4, AC133551.1, ADAMTS14, ADORA1, ADRB3, AL138479.3, AL590762.7, ALDH1A2, ALK, AMHR2, AMPD3, ANK1, ANKLE1, AP000344.4, ARL4D, ASIC4, ATCAY, ATF7IP2, ATXN7L2, AVIL, BAG6,
BCL7A, BEGAIN, BEST1, BNIP3P13, BRME1, C10orf53, C14orf132, C20orf202, CAMKV, CCN5, CDC42EP4, CDH26, CDH8, CDK15, CDY4P, CELF3, CEP57, CH17-164J11.1, CHRNA3, CHRNB1, CLEC4M, CLPTM1L, CMIP, CRACD, CSDC2,
CT55, CTC-281F24.3, CTC-512J12.6, CTCFL, CTD-2207O23.12, CTD-2528L19.3, CTD-3148I10.9, CTPS2, CYCSP10, DBN1, DCAKD, DCTN2, DEPDC5, DGKA, DLL3, DPF2, DRD2, EBF3, EIF4E2, ELAVL4, EXOC3L4, FAM117A, FAM120C, FAM163A, FAM167A,
FAM178B, FAM180B, FAM27D1, FAM78B, FATE1, FBXL2, FBXO8, FLRT3, FMO4, FNBP1L, FOXI2, FRMD7, FSHR, GABRB2, GABRE, GATA1, GDAP1, GFRA2, GLP1R, GNG7, GPX6, GRM2, GS1-600G8.4, GTF3C3, HAND2,
HAUS3, HBBP1, HBG2, HERC2P2, HERC2P3, HERC2P9, HMGB1P48, HMOX1, HNRNPA1P28, HNRNPLL, IARS2, ICAM5, INSRR, ITPRIP, KASH5, KCNH2, KCNK10, KIF18A, KIF26A, KLF2P4, KLHL12, KLHL32, KRT40, LDB1, LHFPL5,
LHFPL6, LHX8, LMBR1L, LPO, LRFN1, LRRC74B, LRRC77P, LUZP4, LY6G6E, LYL1, MACC1, MARCHF3, MATR3, MC2R, MDGA1, MED24, MFHAS1, MLLT11, MLYCD, MMP17, MRPS18AP1, MS4A2, MTAP, MTND6P5, MYO3B,
NBPF9, NEUROD4, NEUROG1, NHLH1, NKX2-1, NLK, NLRP11, NMRK1, NMU, NR2E1, NRBP1, NUDT10, NUDT12, PCBP3, PCBP4, PDK3, PHACTR2P1, PHEX, PHOX2A, PHOX2B, PIM1, PIRT, PKNOX1, PLCL2, PPEF1,
PPFIBP2, PPP1R1C, PRAME, PRDM6, PRKCSH, PRKD1, PRKXP1, PRPH, PTPN7, PWWP3B, PYY2, RBM17P2, RBM17P3, RBMXL2, RCOR2, RD3, REM2, RFWD3, RHAG, RHBDL3, RNPS1P1, RP1-102E24.6, RP1-130L23.1, RP1-203P18.1, RP1-27O5.3,
RP11-126O22.1, RP11-12A20.4, RP11-12A20.7, RP11-15E1.6, RP11-166O4.4, RP11-170N16.2, RP11-216M21.1, RP11-344E13.1, RP11-350E12.5, RP11-359H18.2, RP11-449L13.2, RP11-452D2.2, RP11-574E24.3, RP11-680L20.1, RP11-697H10.1, RP11-73E6.2, RP3-393P12.1, RP4-576H24.2, RPL23AP35, RPS6KL1, RPSAP52, RPUSD2, RUNDC3B, SAGE1, SAYSD1,
SCAP, SEC14L1, SFTA3, SHANK1, SHD, SHISAL2A, SIGLEC12, SLC12A4, SLC4A5, SLC6A3, SLC8B1, SLITRK3, SMAGP, SMCO4, SOD1P3, SPATA2P1, SPATC1L, SPG7, SSBP3, SSX1, SSX13P, SSX2, SSX2B, SSX3, SSX7,
STAT5A, STK33P1, STRA6, SUPT7L, SYCP2L, SYTL4, TAC4, TAL1, TBC1D3L, TELO2, TERF1P2, TFAP4, TH, THAP12P9, THBS3, THSD7A, THSD7B, TIA1, TLX2, TMPRSS11GP, TMX3, TNFRSF13C, TOP3B, TP53TG3F, TREML2,
TSPEAR, TUBB3, TUBBP6, UGGT2, UNC5B, UNC79, URAHP, URGCP, VGF, VPS26BP1, VPS36, VWA5A, WARS2, XKR7, XPC, YJEFN3, ZFAND5, ZNF134, ZNF418, ZNF484, ZNF519, ZNF610, ZNF675, ZSCAN9
